Cell type: Inner Cell, Embryo
Species: Homo sapiens
Database: CellMarker 2.0
Papers: Investigation of human trophoblast invasion in vitro. Human reproduction update 2020 (PMID 32441309)
Tissue: Embryo
Condition: normal

Marker genes (3):
- GATA3 (GATA binding protein 3): experiment (PMID 32441309)
- KRT7 (keratin 7): experiment (PMID 32441309)
- TFAPC2: experiment (PMID 32441309)
